Phenotype: abnormal outer ear skin morphology
Species: Mus musculus
Database: Mouse Genome Informatics, Mammalian Phenotype annotations of single-gene genotypes
Description: any anomaly in a zone of skin that is part of an outer ear
Identifier: MP:0030530
Synonyms: abnormal ear skin morphology; abnormal external ear skin morphology
Parent terms: is a abnormal outer ear morphology; is a abnormal head skin morphology
Child terms with annotated genes: abnormal ear pigmentation (38)

Genes whose perturbation gives this phenotype (1):
- Plau (plasminogen activator, urokinase): Plau<tm1Mlg>/Plau<tm1Mlg> PMID:8133887

Further genes annotated to more specific terms (38):
- chtl
- Rpl27a (ribosomal protein L27A)
- Hps5 (HPS5, biogenesis of lysosomal organelles complex 2 subunit 2)
- Mc1r (melanocortin 1 receptor)
- Rps20 (ribosomal protein S20)
- Cal7
- skc15
- Acd (adrenocortical dysplasia)
- Hps6 (HPS6, biogenesis of lysosomal organelles complex 2 subunit 3)
- Gena100
- Ap3b1 (adaptor-related protein complex 3, beta 1 subunit)
- Myo5a (myosin VA)
- anem
- Rps19 (ribosomal protein S19)
- Lyst (lysosomal trafficking regulator)
- Slc24a5 (solute carrier family 24, member 5)
- Gna11 (guanine nucleotide binding protein, alpha 11)
- Polh (polymerase (DNA directed), eta (RAD 30 related))
- Tyr (tyrosinase)
- Oca2 (oculocutaneous albinism II)
- Mitf (melanogenesis associated transcription factor)
- gdn (golden)
- Gnaq (guanine nucleotide binding protein, alpha q polypeptide)
- dj
- Nf1 (neurofibromin 1)
- Kitl (kit ligand)
- Cbl (Cbl proto-oncogene)
- Hps4 (HPS4, biogenesis of lysosomal organelles complex 3 subunit 2)
- Hps1 (HPS1, biogenesis of lysosomal organelles complex 3 subunit 1)
- uwl
- oda
- Krt2 (keratin 2)
- Mut640
- Bloc1s3 (biogenesis of lysosomal organelles complex-1, subunit 3)
- Kit (Kit proto-oncogene receptor tyrosine kinase)
- ples
- Pedc
- Gt(ROSA)26Sor (gene trap ROSA 26, Philippe Soriano)
